Organism: Homo sapiens
Source: Harmonizome dataset Reactome Pathways 2024
Set type: pathway
Association: protein-pathway associations from curated pathways
Measurement: association by literature curation

Genes (22):
- RPS27A (ribosomal protein S27a)
- UBC (ubiquitin C)
- PIK3R3 (phosphoinositide-3-kinase regulatory subunit 3)
- PIK3CA (phosphatidylinositol-4,5-bisphosphate 3-kinase catalytic subunit alpha)
- SYK (spleen associated tyrosine kinase)
- VAV1 (vav guanine nucleotide exchange factor 1)
- BLNK (B cell linker)
- GRB2 (growth factor receptor bound protein 2)
- YES1 (YES proto-oncogene 1, Src family tyrosine kinase)
- FYN (FYN proto-oncogene, Src family tyrosine kinase)
- PIK3CB (phosphatidylinositol-4,5-bisphosphate 3-kinase catalytic subunit beta)
- UBB (ubiquitin B)
- UBA52 (ubiquitin A-52 residue ribosomal protein fusion product 1)
- RAPGEF1 (Rap guanine nucleotide exchange factor 1)
- HCK (HCK proto-oncogene, Src family tyrosine kinase)
- PIK3R2 (phosphoinositide-3-kinase regulatory subunit 2)
- CBL (Cbl proto-oncogene)
- LYN (LYN proto-oncogene, Src family tyrosine kinase)
- PIK3R1 (phosphoinositide-3-kinase regulatory subunit 1)
- PIK3CD (phosphatidylinositol-4,5-bisphosphate 3-kinase catalytic subunit delta)
- CRKL (CRK like proto-oncogene, adaptor protein)
- CRK (CRK proto-oncogene, adaptor protein)

Set: Regulation of signaling by CBL
Link: https://reactome.org/PathwayBrowser/#/R-HSA-912631
